CTD Gene-Chemical Interactions
Organism: Homo sapiens
Source: Harmonizome
Chemical-gene interactions curated from literature

F7, PLAT, PLG, SERPINE1 (NuvaRing)
CYP2D6, PTH (cinacalcet)
KRAS (5-methylchrysene; A carbopolycyclic compound that has formula C19H14. (Chemical Entities of Biological Interest Ontology, CHEBI_82342))
CYP1A1 (orcinol; A 5-alkylresorcinol in which the alkyl group is specified as methyl. (Chemical Entities of Biological Interest Ontology, CHEBI_16536))
CTNNB1, FHIT, WWOX (2-nitrotoluene; A mononitrotoluene that is toluene carrying a nitro substituent at position 2. (Chemical Entities of Biological Interest Ontology, CHEBI_33098))
NR1I2 (ethoprophos; An organothiophosphate insecticide that has formula C8H19O2PS2. (Chemical Entities of Biological Interest Ontology, CHEBI_38665))
CYP1A1, CYP1A2, CYP2C19, CYP2C8, CYP2C9 (desethylamodiaquine)
AHR, CYP1A2 (acenaphthene; A polycyclic aromatic hydrocarbon derived from naphthalene by the addition of an ethylene bridge connecting C-1 and C-8. (Chemical Entities of Biological Interest Ontology, CHEBI_22154))
CD86, IFNG, IL2, IL6 (diphenylcarboxylate)
CXCL8, EPHX1, EPO, GSTA2, TGFB1, TNF (tetramethylthiourea)
BAX, BCL2, CASP3, CASP9 (glaucocalyxin A)
PPARG, PRKD1 (ingenol dibenzoate)
UTS2R (BIM 23127)
HMOX1, NFE2L2, NFKBIA, PTGS2, RELA (lucidone)
ESR1, ESR2 (salicylaldoxime)
EPHX1, GSTM1, TP53, XRCC1 (Aflatoxins; Any of a group of related and highly toxic secondary metabolites (mycotoxins) whose main structural feature is a fused coumarin-bis(dihydrofuran) ring system and which are produced by strains of the moulds Aspergillus flavus or A. parasiticus, together with further metabolites of these mycotoxins (Chemical Entities of Biological Interest Ontology, CHEBI_22271))
BAX, BCL2, CASP3, CASP9 (astin B)
ADRB1, ADRB2 (2-chloroethylamine)
SLC1A5, SLC22A4, SLC22A5, SLC25A20 (Dithioerythritol; The meso-diastereomer of 1,4-dimercaptobutane-2,3-diol; a sulfur-containing sugar derived from the monosaccharide erythrose; and an epimer of dithiothreitol. (Chemical Entities of Biological Interest Ontology, CHEBI_17456))
TNF (PF 03715455)
AHR (1-cyclohexylethylamine)
SLC31A2 (Dextrans)
CYP3A4 (7-benzyloxyquinoline)
BCL2, MDM2, TNF, TP53 (Ganciclovir; An oxopurine that is guanine substituted by a [(1,3-dihydroxypropan-2-yl)oxy]methyl group at position 9. Ganciclovir is an antiviral drug used to treat or prevent AIDS-related cytomegalovirus infections. (Chemical Entities of Biological Interest Ontology, CHEBI_465284))
NFYA, NFYB, NFYC, ZNF93 (trabectedin; A tetrahydroisoquinoline alkaloid obtained from a Caribbean tunicate Ecteinascidia turbinata. Used for the treatment of soft tissue sarcoma and relapsed ovarian cancer. (Chemical Entities of Biological Interest Ontology, CHEBI_84050))
HRH1 (Betahistine)
CYP1A1, CYP1A2, CYP1B1 (sinensetin; A flavonoid that has formula C20H20O7. (Chemical Entities of Biological Interest Ontology, CHEBI_9159))
GABBR1, GABRA2, GABRB1, GLRA1, KCNH2 (Chlorobutanol)
HMOX1 (nodosin; A delta-lactone that has formula C20H26O6. (Chemical Entities of Biological Interest Ontology, CHEBI_70379))
CXCL8, ICAM1, NFKBIA, RELA, TNF (Fluorocarbons; Compounds consisting wholly of fluorine and carbon. (Chemical Entities of Biological Interest Ontology, CHEBI_38824))
